Organism: Mus musculus (genes given as human orthologs)
Source: Harmonizome dataset MPO Gene-Phenotype Associations
Set type: phenotype
Association: gene-phenotype associations from phenotyping studies of knockout mice
Measurement: association by various assays depending on phenotype

Genes (26):
AGTR2, ARL3, ATF4, CFTR, COL5A3, E2F1, EGFR, FBXL20, FGF10, FGFR2, HLX, IFT88, ONECUT1, PBX1, PDPK1, PDX1, PLVAP, PROX1, RDH10, RFX6, SEC23B, SIK3, SLC2A2, THBS1, TK1,
TLE3

Set: small pancreas
decrease of the size of the pancreas compared to controls (Mammalian Phenotype Ontology, MP_0004247)
Link: http://www.informatics.jax.org/searches/Phat.cgi?id=MP:0004247
